Disease: chronic asthma
Species: Danio rerio
Database: Alliance of Genome Resources disease annotations
Description: An asthma that is characterized by the development of persistent airway inflammation and recurrent attacks of breathlessness and wheezing, which vary in severity and frequency.
Identifier: DOID:0080809
Synonyms: chronic obstructive asthma; chronic obstructive asthma with acute exacerbation; chronic obstructive asthma with status asthmaticus
Parent terms: is a asthma
Child terms with annotated genes: extrinsic asthma (50); childhood-onset asthma (28); nocturnal asthma (2); intrinsic asthma (66)
Evidence codes: IEA electronic annotation

Associated genes (3):
- ngfa (nerve growth factor a (beta polypeptide)): implicated via orthology, IEA based on Ngf (Rno)
- ngfb (nerve growth factor b (beta polypeptide)): implicated via orthology, IEA based on Ngf (Rno)
- pgap3 (post-GPI attachment to proteins phospholipase 3): implicated via orthology, IEA based on PGAP3 (Hsa)

Further genes annotated to more specific terms (108):
- tbxa2r (thromboxane A2 receptor)
- tacr1b (tachykinin receptor 1b)
- tbx21 (T-box transcription factor 21)
- hlx1 (H2.0 like homeo box 1)
- ccl35.2 (chemokine (C-C motif) ligand 35, duplicate 2)
- hsp70l (heat shock cognate 70-kd protein, like)
- roraa (RAR-related orphan receptor A, paralog a)
- adrb2a (adrenoceptor beta 2, surface a)
- chia.2 (chitinase, acidic.2)
- hsp70.1 (heat shock cognate 70-kd protein, tandem duplicate 1)
- ptger4a (prostaglandin E receptor 4 (subtype EP4) a)
- chia.4 (chitinase, acidic.4)
- cacng6b (calcium voltage-gated channel auxiliary subunit gamma 6b)
- cysltr2b (cysteinyl leukotriene receptor 2b)
- il7r (interleukin 7 receptor)
- pcdh1a (protocadherin 1a)
- mhc2dcb (major histocompatibility complex class II DCB gene)
- adcy9a (adenylate cyclase 9a)
- si:busm1-194e12.8 (si:busm1-194e12.8)
- trpv1 (transient receptor potential cation channel, subfamily V, member 1)
- timd4 (T cell immunoglobulin and mucin domain containing 4)
- mhc1zja (major histocompatibility complex class I ZJA)
- il17a/f1 (interleukin 17a/f1)
- phf11 (PHD finger protein 11)
- mhc1zfa (major histocompatibility complex class I ZFA)
- hsp70.3 (heat shock cognate 70-kd protein, tandem duplicate 3)
- pde4d (phosphodiesterase 4D, cAMP-specific)
- nfkbiaa (nuclear factor of kappa light polypeptide gene enhancer in B-cells inhibitor, alpha a)
- bcl2a (BCL2 apoptosis regulator a)
- chia.5 (chitinase, acidic.5)
- hspa1b (heat shock protein family A (Hsp70) member 1B)
- il17a/f3 (interleukin 17a/f3)
- ptger2b (prostaglandin E receptor 2b (subtype EP2))
- chia.3 (chitinase, acidic.3)
- rorab (RAR-related orphan receptor A, paralog b)
- mhc1zca (major histocompatibility complex class I ZCA)
- tap2t (transporter associated with antigen processing, subunit type t, teleost specific)
- mhc2dga (major histocompatibility complex class II DGA gene)
- mpx (myeloid-specific peroxidase)
- mhc2d8.45b1 (major histocompatibility complex class II d8.45b1)
- trpa1b (transient receptor potential cation channel, subfamily A, member 1b)
- pkdcca (protein kinase domain containing, cytoplasmic a)
- lrrc3ca (leucine rich repeat containing 3Ca)
- si:cabz01093077.1 (si:cabz01093077.1)
- ppiab (peptidylprolyl isomerase Ab (cyclophilin A))
- tap2a (transporter associated with antigen processing, subunit type a)
- faslg (Fas ligand (TNF superfamily, member 6))
- adrb2b (adrenoceptor beta 2, surface b)
- rcbtb1 (regulator of chromosome condensation (RCC1) and BTB (POZ) domain containing protein 1)
- il4 (interleukin 4)
- nfkbiab (nuclear factor of kappa light polypeptide gene enhancer in B-cells inhibitor, alpha b)
- ptger4b (prostaglandin E receptor 4 (subtype EP4) b)
- tnca (tenascin Ca)
- edn1 (endothelin 1)
- mhc2daa (major histocompatibility complex class II DAA gene)
- ppiaa (peptidylprolyl isomerase Aa (cyclophilin A))
- nos2b (nitric oxide synthase 2b, inducible)
- ormdl3 (ORMDL sphingolipid biosynthesis regulator 3)
- mhc2dgb (major histocompatibility complex class II DGB gene)
- lrrc3cb (leucine rich repeat containing 3Cb)
- glcci1a (glucocorticoid induced 1a)
- alox5b.2 (arachidonate 5-lipoxygenase b, tandem duplicate 2)
- pcdh1b (protocadherin 1b)
- il6 (interleukin 6 (interferon, beta 2))
- ltc4s (leukotriene C4 synthase)
- tap2c (transporter associated with antigen processing, subunit type c)
- il1rl1 (interleukin 1 receptor-like 1)
- ptger3 (prostaglandin E receptor 3 (subtype EP3))
- alox5a (arachidonate 5-lipoxygenase a)
- fancc (FA complementation group C)
- wdr36 (WD repeat domain 36)
- mhc1uba (major histocompatibility complex class I UBA)
- ptgir (prostaglandin I2 receptor)
- ptger2a (prostaglandin E receptor 2a (subtype EP2))
- ccl35.1 (chemokine (C-C motif) ligand 35, duplicate 1)
- mhc1uma (major histocompatibility complex class I UMA)
- ptgs2b (prostaglandin-endoperoxide synthase 2b)
- ptgfr (prostaglandin F receptor (FP))
- alox5b.3 (arachidonate 5-lipoxygenase b, tandem duplicate 3)
- ifngr2 (interferon gamma receptor 2)
- ptger4c (prostaglandin E receptor 4 (subtype EP4) c)
- stip1 (stress-induced phosphoprotein 1)
- cacng6a (calcium voltage-gated channel auxiliary subunit gamma 6a)
- nos1 (nitric oxide synthase 1 (neuronal))
- mhc1zea (major histocompatibility complex class I ZEA)
- cysltr1 (cysteinyl leukotriene receptor 1)
- cyp27b1 (cytochrome P450 family 27 subfamily B member 1)
- ccr11.1 (chemokine (C-C motif) receptor 11.1)
- mhc1zba (major histocompatibility complex class I ZBA)
- mhc2dab (major histocompatibility complex class II DAB gene)
- nos2a (nitric oxide synthase 2a, inducible)
- zgc:123107 (zgc:123107)
- tacr1a (tachykinin receptor 1a)
- vdrb (vitamin D receptor b)
- sema3d (sema domain, immunoglobulin domain (Ig), short basic domain, secreted, (semaphorin) 3D)
- ppifa (peptidylprolyl isomerase Fa)
- fas (Fas cell surface death receptor)
- mhc2dbb (major histocompatibility complex class II DBB gene)
- vdra (vitamin D receptor a)
- trpa1a (transient receptor potential cation channel, subfamily A, member 1a)
- cysltr2a (cysteinyl leukotriene receptor 2a)
- dennd1b (DENN domain containing 1B)
- ptgs2a (prostaglandin-endoperoxide synthase 2a)
- tncb (tenascin Cb)
- chia.1 (chitinase, acidic.1)
- alox5b.1 (arachidonate 5-lipoxygenase b, tandem duplicate 1)
- mhc1zda (major histocompatibility complex class I ZDA)
- gc (GC vitamin D binding protein)
